Gene set: bolivian hemorrhagic fever
Species: Homo sapiens
Database: Harmonizome dataset DISEASES Text-mining Gene-Disease Association Evidence Scores
Description: A viral infectious disease that is a hemorrhagic fever, has_material_basis_in Machupo virus, which is transmitted_by vesper mouse, Calomys callosus. The infection has_symptom fever, has_symptom headache, has_symptom fatigue, has_symptom myalgia, has_symptom arthralgia, has_symptom bleeding from the oral and nasal mucosa, and has_symptom bleeding from the bronchopulmonary, gastrointestinal and genitourinary tracts. (Human Disease Ontology, DOID_0050195)
Set type: disease
Association: gene-disease associations from automated text-mining of biomedical literature
Measurement: association by text-mining

Genes (3):
- TMBIM4 (transmembrane BAX inhibitor motif containing 4)
- STAT1 (signal transducer and activator of transcription 1)
- F3 (coagulation factor III, tissue factor)
